Organism: Homo sapiens
Source: ChEA3 tissue library, cervix
Content: genes co-expressed with the factor in samples of this tissue

Co-expressed genes (300):
ZNF415, ZNF845, C3orf38, TTC5, ZNF525, HDAC9, ZNF470, MED6, ZNF625, ZNF611, PLD5, ZNF468, ROCK1, ZNF765, ZNF256, CREB1, MAL2, ZNF702P, ZNF718, TMEM265, FOXA2, SYNJ2BP-COX16, ZNF808, ABTB3, COCH,
SYNJ2BP, FABP5P7, SPOPL, FRMD4A, ANO1, PRSS3, FAR2, SLC25A51, GJB6, CLCA3P, ZNF883, PRPF18, IVL, OGFRL1, TUBBP5, SCEL, ZNF736, ZNF813, ZNF564, P2RY1, CERS6, OBI1, MOB1A, STX6, MYB,
EHHADH, BMS1P10, ZNF91, ZNF761, CSNK1A1, ZNF699, SLC8A1, MAP9, MALL, PGCKA1, ATP10D, PCDHA12, RNF14, RNASE7, MGAT2, PIP4P2, CHMP4A, GJB5, C21orf91, ANKRD6, EXO5, SENP8, GUCY1A1, THSD1, AASDHPPT,
ZNF583, TMEM191C, ZNF85, OVOL1, ZNF141, RAB18, FAM91A1, ZNF22, FRG1HP, GPR15LG, EPB41L5, CALM1, ZDHHC20, LRRC8B, AC027612.6, RNF2, RAB27B, TTC6, MRPS31, FHOD3, HYDIN, ZNF137P, CDH1, LINC00431, MEF2C,
EHBP1, TMEM128, MOCS1, ZNF876P, CTNNBIP1, SH3BGRL2, CHFR, RCAN3, SPECC1L-ADORA2A, RP11-618P13.1, ARK2N, GPN1, C10orf143, ZNF569, FAM110A, RP11-255H23.2, ZNF32, SUGT1, SH3BP1, AKTIP, CCND2, RPL7L1P1, GATM, RP5-1099D15.1, RBM4B,
GJB4, RP11-6L6.2, USP6NL, CARD11, CTD-2583A14.9, APBA1, ZNF595, MOSMO, PAQR7, SLC16A12, ENTPD3, NLRP3P1, AKT3, SCNN1G, CDC42EP3, ERVMER34-1, CAPN5, RAET1L, UBE2L5, TPTE2P6, ANKRD40, L3MBTL3, NSFL1C, SMOC2, STARD13,
FGF11, RP11-794P6.2, RP11-756A22.7, ZFP90, LAT, ZNF345, ZFP92, OR1H1P, NALCN, RPL23AP87, SPTLC1P1, IQANK1, ZNF410, CSNK2A3, HOMER2, FAM153B, ERICH2, ZNF486, RP11-568K15.1, APOBEC3F, MNAT1, ARL2BP, NSUN3, CALHM6, CTTNBP2NL,
KIAA0040, IRAK3, AC098826.5, MED27, SMIM31, MTURN, ACYP2, ZC3H6, AC243587.1, HMGN2P5, RP11-204M4.2, NCKAP1L, CWC15, FABP5, TMF1, PDXDC2P, SAA2, RUNDC3A, MT1L, FOXD1, HMGN2P36, RP11-295P9.13, CXorf49, CXorf49B, SAA1,
ZNF551, LL22NC03-80A10.6, IFT70A, ZNF773, PAX8, PSMF1, ADAP2, RP11-506B6.7, MINDY2, IFT38, RP11-402P6.9, ZNF140, IDS, RP11-611L7.2, HMGN2P8, AAMDC, RP11-453E17.3, TMED7-TICAM2, TPRG1, YTHDF3, RP1-37E16.12, ANKEF1, ZNF322, CCDC74A, ANXA4,
AGAP9, GALNT16, LNX1, ACMSD, LRRC74BNL, LGALS8, RP11-1223D19.2, AGAP13P, RPS9P1, RP11-146B14.1, CDH6, HOXB2, ELN, UCHL3, KCNN3, ANG, ADH1B, SMIM8, EEF1DP2, RP11-330M2.4, HNRNPA1P62, CCNYL1, AC093642.5, SCN9A, CAVIN2,
FAM238B, HAS2, TRGV4, CRISPLD1, RP11-214K3.25, KIZ, RP1-274L7.4, TRPV2, TMEM191A, ZNF404, MACC1, LMCD1, GNB4, AL135791.1, ZNF43, TICAM2, PTENP1, SMIM26, CPEB2, HOXA1, LAP3, ZNF969P, TPTE2P1, ZNF518A, CR848007.2,
TAL1, MRPS31P4, NT5C1B, ZNF816, DENND6A, IL9R, RHEX, TP53TG3D, DPY19L4, UGT2B7, ZCCHC18, IGHGP, LCE3D, SCN7A, TIE1, RNASE4, FLG, TPTEP1, SEPTIN7P6, FAM25G, TMEM260, AC000095.12, HSD3BP5, AC244489.1, KCNC2

Transcription factor: ZNF28 (zinc finger protein 28)
